Organism: Homo sapiens
Source: Human Phenotype Ontology gene annotations

Genes with this phenotype in their diseases (14):
- FBXO7 (F-box protein 7): Parkinsonian-pyramidal syndrome (ORPHA:171695, frequent)
- NR4A2 (nuclear receptor subfamily 4 group A member 2): late-onset Parkinson disease (OMIM:168600)
- MAPT (microtubule associated protein tau): late-onset Parkinson disease (OMIM:168600)
- ATXN3 (ataxin 3): Machado-Joseph disease type 1 (ORPHA:276238, frequent); late-onset Parkinson disease (OMIM:168600); Machado-Joseph disease type 3 (ORPHA:276244, frequent); 1 more
- PRKN (parkin RBR E3 ubiquitin protein ligase): autosomal recessive juvenile Parkinson disease 2 (OMIM:600116, 1/1)
- ATXN2 (ataxin 2): late-onset Parkinson disease (OMIM:168600)
- LRRK2 (leucine rich repeat kinase 2): autosomal dominant Parkinson disease 8 (OMIM:607060)
- ATXN8OS (ATXN8 opposite strand lncRNA): late-onset Parkinson disease (OMIM:168600)
- SNCA (synuclein alpha): Parkinsonian-pyramidal syndrome (ORPHA:171695, frequent)
- SNCAIP (synuclein alpha interacting protein): late-onset Parkinson disease (OMIM:168600)
- GBA1 (glucosylceramidase beta 1): late-onset Parkinson disease (OMIM:168600)
- MT-TT (mitochondrially encoded tRNA threonine): late-onset Parkinson disease (OMIM:168600)
- ADH1C (alcohol dehydrogenase 1C (class I), gamma polypeptide): late-onset Parkinson disease (OMIM:168600)
- TBP (TATA-box binding protein): late-onset Parkinson disease (OMIM:168600)

Phenotype: Substantia nigra gliosis
Focal proliferation of glial cells in the substantia nigra.
Identifier: HP:0011960
Parent terms: is a Gliosis; is a Abnormal substantia nigra morphology
